Fanconi renotubular syndrome 3
Homo sapiens, Alliance of Genome Resources disease annotations

A Fanconi syndrome that is characterized by characterized by rickets, impaired growth, glucosuria, generalized aminoaciduria, phosphaturia, metabolic acidosis, and low molecular weight proteinuria and that has material basis in heterozygous mutation in the EHHADH gene on chromosome 3q27.

Identifier: DOID:0080759
Synonyms: EHHADH-RELATED CONDITION; Fanconi syndrome 3; FRTS3
Parent terms: is a autosomal dominant disease; is a Fanconi syndrome
Evidence codes: IAGP association of genotype and phenotype

Associated genes (1):
- EHHADH (enoyl-CoA hydratase and 3-hydroxyacyl CoA dehydrogenase): implicated, IAGP
